Organism: Macaca mulatta
Source: Gene Ontology annotations
Aspect: biological process
Evidence codes: IBA biological aspect of ancestor

Genes annotated directly (1):
- HSD11B2 (hydroxysteroid 11-beta dehydrogenase 2): involved in, IBA

Further genes annotated to more specific terms (8):
- CACNA1H (calcium voltage-gated channel subunit alpha1 H)
- CYP11A1 (cytochrome P450 family 11 subfamily A member 1)
- CYP11B1 (cytochrome P450 family 11 subfamily B member 1)
- CYP11B2 (cytochrome P450 family 11 subfamily B member 2)
- CYP17A1 (cytochrome P450 family 17 subfamily A member 1)
- CYP21A2 (cytochrome P450 family 21 subfamily A member 2)
- HSD11B1 (hydroxysteroid 11-beta dehydrogenase 1)
- STAR (steroidogenic acute regulatory protein)

GO term: glucocorticoid metabolic process
The chemical reactions and pathways involving glucocorticoids, hormonal C21 corticosteroids synthesized from cholesterol. Glucocorticoids act primarily on carbohydrate and protein metabolism, and have anti-inflammatory effects.
Identifier: GO:0008211
Synonyms: glucocorticoid metabolism; glucocorticosteroid metabolic process; glucocorticosteroid metabolism
Parent terms: is a steroid metabolic process
Child terms with annotated genes: glucocorticoid biosynthetic process (7); glucocorticoid catabolic process (1); cortisol metabolic process (7)
